Organism: Mus musculus
Source: MSigDB 2026.2.Mm, Mammalian Phenotype Ontology

Members (23):
- Zswim6 (zinc finger SWIM-type containing 6)
- Ebf1 (early B cell factor 1)
- Sp9 (trans-acting transcription factor 9)
- Slc9a6 (solute carrier family 9 (sodium/hydrogen exchanger), member 6)
- Dscam (DS cell adhesion molecule)
- Cdk5r1 (cyclin dependent kinase 5, regulatory subunit 1)
- Bbs1 (Bardet-Biedl syndrome 1)
- Wasf1 (WASP family, member 1)
- Mkks (McKusick-Kaufman syndrome)
- Zdhhc13 (zinc finger, DHHC domain containing 13)
- Foxg1 (forkhead box G1)
- Slc25a12 (solute carrier family 25 (mitochondrial carrier, Aralar), member 12)
- Fzd3 (frizzled class receptor 3)
- Bbs7 (Bardet-Biedl syndrome 7)
- Ppm1l (protein phosphatase 1 (formerly 2C)-like)
- Svbp (small vasohibin binding protein)
- Drd1 (dopamine receptor D1)
- Arl6 (ADP-ribosylation factor-like 6)
- Vps13a (vacuolar protein sorting 13A)
- Zdhhc17 (zinc finger, DHHC domain containing 17)
- Bicd2 (BICD cargo adaptor 2)
- Chmp1a (charged multivesicular body protein 1A)
- Gsx2 (GS homeobox 2)

Gene list: MP_DECREASED_STRIATUM_SIZE
reduced size of a large cluster of dopaminergic nerve cells, consisting of the caudate nucleus and the putamen, that controls movement, balance, and walking
Exact source: MP:0012468
